Organism: Homo sapiens
Source: Enrichr library PFOCR Pathways 2023
Set type: genes read from a pathway figure of a published paper
Resource: https://pfocr.wikipathways.org/

Genes (21):
- DLC1 (DLC1 Rho GTPase activating protein)
- ICAM1 (intercellular adhesion molecule 1)
- ASPM (assembly factor for spindle microtubules)
- IGF2BP3 (insulin like growth factor 2 mRNA binding protein 3)
- MAVS (mitochondrial antiviral signaling protein)
- E2F1 (E2F transcription factor 1)
- VEGFA (vascular endothelial growth factor A)
- CDKN1A (cyclin dependent kinase inhibitor 1A)
- RB1 (RB transcriptional corepressor 1)
- TP53 (tumor protein p53)
- TLR4 (toll like receptor 4)
- TP73 (tumor protein p73)
- RXRA (retinoid X receptor alpha)
- IL6 (interleukin 6)
- DCLK1 (doublecortin like kinase 1)
- CDKN2A (cyclin dependent kinase inhibitor 2A)
- TRP73
- MTTP (microsomal triglyceride transfer protein)
- YAP1 (Yes1 associated transcriptional regulator)
- HGF (hepatocyte growth factor)
- IL32 (interleukin 32)

Gene set: PMC4435677 F2
Study: PMC4435677
